# NANOG (Nanog homeobox) (part 5 of 6)

Organism: Homo sapiens
Source: GTRD 20.06
Method: at least one ChIP-seq meta-cluster of the factor in the promoter, -1000 to +100 bp from the transcription start site

Bound genes, continued:
POLE LINC02846 AC097641.2 SLC25A32 OLA1 ELK3 CPOX RN7SL336P BNC2 CD109-AS1 ZDHHC22 MRGPRG-AS1 PSRC1 AC073508.3 LIPT1 ATOSB DHX16 SEC11A LIFR ADGRL1-AS1 PGRMC2 ENSG00000255666 HLA-A ATL2 PWWP2B
LINC02381 GPR143 CASP8AP2 ZFP57 ENSG00000276805 KLHDC3 ENSG00000224680 IL1R1 OTULINL PDE4A MRPS9-AS1 SARAF ANAPC5 AP000786.1 RRS1-DT STYXL2 WDR46 ENSG00000278952 RNU6-343P TCF25 MTHFD1 ZNF185 SIPA1L1-AS1 POLR2LP1 KBTBD11-OT1
COL24A1 SYS1 RNU6-170P TMEM68 AC013762.1 ZNF674-AS1 ZP1 MARCHF10-AS1 ENSG00000231802 FUZ ENSG00000264538 TMEM161B-DT ERBB2 ENSG00000270433 VGLL2 AC022079.2 TMEM263-DT DGAT2-DT CYP11A1 GAPDHP50 NDUFC2-KCTD14 SYCE1L RNF213-AS1 ENSG00000260342 MAZ
ERVK3-1 AKR1C3 AC100778.1 MRNIP-DT DXO RHBG RPL7AP26 REX1BD SNHG11 LOC646012 DDIT4 DNAH7 OIP5-AS1 AC092279.1 C1QTNF6 AL355075.4 FTSJ1 NMRK1 AP000769.2 VGF KMT5C PHF1 RPL36 ENSG00000253991 MAPK8
NEDD8 ABRACL NASP RLIG1 BCAS4 KCNS3 MCUB ECE1 AC242988.1 IGFBP7 CCBE1 PLAA SKIDA1 SYVN1 ATP5MC2 H1-2 DNAJC1 ENSG00000242387 GABRA5 LINC02093 LCT-AS1 AC106028.2 ISL1 AC023794.5 TRMT9B
AC090515.5 TEX14BP NUP93 PBX1 GNB2 C17orf58 ZNF35 RBM38 ZNF367 ENSG00000235361 TMEM102 PTGS2 TSHR ARHGEF17 CHMP7 ENSG00000249540 MT-TS2 PUM3 DEDD TOPBP1 FLVCR1-DT ENSG00000265818 SMIM14-DT LCOR ENSG00000255669
LINC00620 ATP8B2 IGDCC3 AC132872.1 MCCC2 AC022509.4 UBE2B RNU2-63P HAPSTR2 FOXB1 AC135050.1 EGR2 MAN1C1 EOLA2-DT ENSG00000256028 NAA60 ENSG00000254427 RGSL1 PSME3IP1 CSNK2A1 NDRG3 AP001267.2 AP006287.2 ENSG00000253535 SEC24C
LOC101928254 NDUFB3 XPO5 TTLL7 TAF1A ARHGAP40 COX7A2L ENSG00000197943 AL691482.3 MYLK3 RALA CCNC AC068792.1 KIAA0232 KANK4 DDX52 ENSG00000249898 MGME1 MIR181B2 PRSS48 NMU ENSG00000279340 LOC124903436 SAR1B SPIN4
C2CD3 BAAT GPN2 EFNA3 PARM1 RNF32-DT SETD2 AC008991.1 AC097716.1 UBL7-DT RFESD UBE2D3 MAJIN PRR14L SNORD59A RN7SL776P ZNF780B CFAP36 AZIN1 C11orf71 KDM2B RHOB ADRA1B AC002456.1 LOC102723971
NAPEPLD ENSG00000230658 DPYSL2 FBXL6 CLUH C1orf216 ENSG00000267325 CKMT2-AS1 GABARAP UTP3 AC025465.3 ZNF786 ENTPD1-AS1 ENSG00000278966 AL122010.1 KCTD2 ENSG00000215440 AKIRIN1 ENSG00000234695 AC007029.1 LOC101928450 LCLAT1 LSR MIR512-1 PLEKHA2
UBN1 DENND1B EFCAB12 RN7SL160P CORO2A KIF13A ENSG00000249819 SLCO4C1 ENSG00000251550 LRRC32 ZNF865 FEV UNG TMEM64 EPB41L1 NDUFS6 AC129510.1 WDR89 KLF10 CENPL ADPRS PALS1 THYN1 RNVU1-2 CFAP263
AKAP8L KIAA0319 GATA3-AS1 MTURN ELMOD1 LTBP4 SRSF3 CYB561D1 SNX10 BAHD1 BCAR1 ENSG00000267321 ATP12A CIMIP6 RNU6-254P SNX16 C3orf80 ATP6V0E2-AS1 ENSG00000258507 PAWRP1 PLD1 NLRP14 NKX2-1 AL049874.3 SNORD54
CENATAC AJ003147.1 FBXO7 ENSG00000205056 RASAL2-AS1 MT-TY CD244 AC073409.1 AC084018.1 AHCY AP4B1 DIAPH2 MAB21L4 XBP1 AC004771.3 ENSG00000257503 ENSG00000225727 PHLDB1 AC022447.6 COA8 LDHB DUSP6 ENTPD3-AS1 NDUFV1-DT SERPINA12
FHIP1A-DT IDI2-AS1 MIEN1 NRP2 SPSB4 LOC124900775 ENSG00000228323 GPC2 VWA2 DCBLD2 FAM32A LINC02983 ESAM-AS1 OSBPL1A ENSG00000271991 VAPB AL390866.1 TUBB8 AC103724.3 CREBZF LOC101928796 ENSG00000229388 MRPS9-AS2 SCNN1G ESYT3
PTPRM SNHG15 ZNF41 ZBTB20 AGBL2 KIF16B AL137024.1 HERC5 ZNF675 GULP1 ZFP1 IRAK4 ENSG00000256943 DNAJC16 AL354861.3 EPHB3 AC005618.1 SNX33 SLC16A5 TNK1 WDHD1 CNKSR2 EDA2R GSTCD TMEM62
FERRY3 MIR3681HG MSX1 GPC6 ADAP1 AL136361.1 POLR3GL TLCD1 MIR4715 RAB27B ZC3HAV1 MTRES1 PTPN18 ETS1 PDX1 SF3B3 CAAP1 AL355297.2 RNU6ATAC MYH2 MEPCE SSBP1 ENSG00000279811 ANTKMT C6orf58
LOC100128079 ELF1 PHLDA3 CCDC102A ENSG00000229386 CDKL4 ILKAP TMEM186 BHLHA15 ENSG00000213673 CHRNE NPAS1 EMC10 TUBA1C PHF7 FBXW8 NTS AL451069.2 ADGRL4 ASNS PSPH ZNF215 ENSG00000228687 TACR1-AS1 PLA2G4B
C9 ENSG00000272086 SHANK2 TRIM22 H2BC9 AC005901.1 TEFM TBCD ZCCHC9 OTUB1 TVP23B ENSG00000228144 SDC3 RPL7AP8 FAM169A ARMCX6 CYB5D2 AC013549.4 XPO7 ENC1 SPATS2 PPP1R1B UBXN11 AC021016.3 AL442128.2
MRPL30 PITPNC1 LINC00862 POLE4 NEDD4 AL392089.1 CXCL14 IFRD1 TMEM154 ARHGAP18 LEKR1 PTP4A1 EGLN1 ENSG00000258982 FOXP2 SURF6 ZNF564 DDX25 FAM110A CRYBG3 RABEP2 AC007375.3 CEBPB HNRNPUL1 CLCNKA
WIPI2 FRRS1 ABCD4 POLR1E PLCB3 RPL23AP79 CTBS FLAD1 CD58 H4C5 PDE2A ZNF628 SYNE2 ENSG00000226668 TIGD5 AGK STPG2 TYW5 EPB41L3 MIR4705 TBC1D1 TSPYL4 ENSG00000258627 SURF1 AC091736.1
METRNL HFM1 ENSG00000246334 GLI4 EMC2 AL513542.1 USP32 LOC124902815 ZBTB18 TIMCC ARHGAP9 ENSG00000280717 LRRC77P NRBF2 SNORD12C ENSG00000279043 SMARCAL1 TATDN1 AC010387.1 ZNF3 ENSG00000258924 ZNF19 RNA5SP276 LINC02743 LINC02572
NUCB1 LINC01550 SEPTIN1 AMOTL2 UGP2 CLOCK PCM1 H3P20 VIRMA-DT DNAJC17 NDUFAF2 GOLGA8B LTA4H PGAP2 MXRA7 MORN3 ENSG00000279796 ENSG00000137843 MIF4GD-DT PIGN PDZD8 CHAC1 EN2 SPART HGH1
AC021506.1 ENSG00000244153 AL139240.1 DHDDS ENSG00000279673 KLC1 PSMG4 CADPS2 ZEB1-AS1 TRADD ILRUN DUSP26 ENSG00000116957 FBXO43 TOR4A FZD3 SPP1 ZSCAN30 MSI2-AS1 SMC4 ENSG00000281880 COL14A1 ZNF528 IQCH LMCD1
ENSG00000261496 LOC124902453 ZNF410 RALGDS RAB11FIP4 ENSG00000231424 TWF1 CWC15 KIAA1328 COL7A1 CLDN2 RN7SKP85 EXOC3L4 CCDC15 HAND1 ENSG00000260519 HSD17B8 ENSG00000186301 PHACTR1 GAS2L3 IER2 PGGT1B YY1 SPATA7 MRPL13
RFX5 UFM1 PNMA8C UBE2H ENSG00000228453 SPIN2A ADAM23 MIR4466 ZNF180 UQCRB AANAT H2BC26 TUBGCP6 EEF1AKMT3 TMEM258 TAF5 SLC25A45 DIS3L2 ENSG00000276116 FAM43A PROSER2 DISP1 FBLN2 PRR11 AF279873.3
MAT2B AKNA TRNT1 ARCN1 CRYGEP ENSG00000230593 BCL2L1 HMGXB3 ARIH1 NAA25 FIGNL1 AC099314.1 RUNDC3A TOMM22 BANF2 ENSG00000241767 CBR3-AS1 LHPP ENSG00000249916 RIPK1 ARHGAP24 ENSG00000260475 SNX7 ENSG00000236008 FAM204A
EID2 AC079896.1 LINC00562 FLII EVC AL359915.1 BCOR MIR5700 POLR1B AL355303.1 FAM76B ENSG00000180071 OR13C6P PPIC POLR2J3-UPK3BL2 NFIB ENSG00000268870 C17orf114 RPA2 PLIN2 OXNAD1 TSFM H2AC16 MPI SLC25A36
ATP6V1G1 KYAT1 HOXA9 DYNC1LI2 EIF4E SELENOT RPL38 ZNF544 VMA21 AC007879.3 ENSG00000239911 GPAT4 TTLL9 TOX-DT PDE5A TRIP12 AQR CXCL16 SLC35F6 NCEH1 SHB DNAJC13 HSD52 ZSCAN12 DYNLL2
GPR132 ASAH1 SLC12A1 AC011455.1 STK38L ZSCAN31 AC074135.1 RPS3 VPS11 NBPF1 ZC3H3 STMN2 ENSG00000283201 SCUBE1-AS1 RASSF6 VHL CLSTN2 ACADM LRP12 ENSG00000236773 GSKIP ZNF462 OR8Q1P USP27X CCDC126
ENSG00000112541 EXOC7 NR2F2-AS1 ENSG00000234535 TAF12 NQO1-DT FRAT2 RPL7 ENSG00000232455 MIR5708 DPY19L3 FAM131B-AS2 ELF3 MCRIP2 CBX2 PDE4C SCAMP1-AS1 ISX MRPL57 CD274 CYB5R1 ENSG00000253512 ENSG00000263146 PHYHD1 SLC12A6
MTX1 AF111169.2 SP2 NBN SLC38A4-AS1 AC074044.1 ERCC3 PPFIBP2 CUTA ZNF284 ENSG00000186047 ENSG00000260650 KIAA1143 MT-TD UGT2A3 BRAT1 CLCN3 DIP2B AL031587.2 NPHS1 TMEM160 SORBS1 ZNF726 CENPX LINC02321
ENSG00000251298 S100A6 TDH CDC42BPG PHGDH AQP11 ENSG00000281126 LINC02722 SAMD4A CCDC157 LINC02587 TSLIG1 ENSG00000225675 FHIP1A SEL1L C17orf100 FAM168B FILIP1L DNAJC11 PDLIM5 QSER1 PWWP3B STIP1 AC005323.2 SLC35B1
ENSG00000229282 ENSG00000282278 LIG1 AC130710.1 CDC25A LPP ENSG00000273299 YBX3 ENSG00000258998 AC007527.1 GALNT18 MT-ND3 PRKCQ ENSG00000255267 FBXL5 DACT3-AS1 ZNF426 RCOR3 AL161421.1 C1orf122 ELL2 LOC101929457 COG2 POGZ PMEL
STON2 YIF1B GALNT17 MTOR KIF12 TRA2A ADAM28 RNVU1-34 MAPDA ENSG00000250103 CRADD FLJ33534 CERS2 H2AC14 DPM2 ADGRG6 RPL35A HDLBP AC118754.2 RAX FASTK SUB1 MARCKS LINC01143 NDUFA5
ZBTB5 ENSG00000280347 AURKC ATG3 RNU5A-7P SLC19A3 C3orf70 SFMBT1 SPART-AS1 TUBE1 ENSG00000230124 AC007563.2 CXCR4 SLC9A5 ESD ENSG00000250309 RNA5SP18 MIR9-3HG ATP5PB AC009053.2 HPS6 RNVU1-6 LPAR3 ZNF551 CLMN
FYN ENSG00000236445 PCDH19 S100A16 ENSG00000230067 DIXDC1 LINC00426 MIR106AHG TSPAN11 AIF1L SERTAD3-AS1 ENSG00000256861 COX7A2 FAAP100 ENSG00000216621 FNDC1-AS1 ZIK1 AL606537.1 GPSM2 ENSG00000240790 TOX2 SYNJ1 PLEKHH2 7SK NUP98
CTU1 TNRC6A ERC2 SRPK1 AC124861.1 GRINA DPH6-DT PRKCG AC007881.3 ENSG00000259827 LINC02985 TRABD2B TIMM22 TPI1P2 VPS26C IFT20 AC106789.1 RN7SL105P ENSG00000254893 CORO1A PXN-AS1 COQ9 ACER3 ZNF555 POLG-DT
ADNP AC090398.1 DYNLL1 RTCB WDR53P1 ZNF491 C18orf54 BET1L BUD31 ICE1 GPR173 SNORD3D AP001972.4 TCERG1 ENSG00000283563 LMO1 PCMTD1 CENPM ENSG00000272556 SNHG17 ENSG00000277524 MTIF2 ATG14 ENSG00000267581 PAICS
SCAMP1 AC073842.2 BBS1 ENSG00000188223 AC125613.1 SNORD60 XDH RN7SL677P RNU6-1340P AC024651.2 CALCOCO2 RRAD DENND6B HADHA DIPK1A DNPEP PUS7L MAGI2-AS3 ENSG00000259349 D2HGDH BEGAIN EFCAB5 MC4R ENSG00000280671 PCDH17
BNIP3P25 BNC1 CCNL2 ZNF654 HNF4A-AS1 ENSG00000280262 NIPBL RPL37A KIF18A ENSG00000196951 MVB12A AARS1 GRIA2 CDK1 MPZL3 PLEKHA7 RNF216P1 SAP30L SUCLG1 ENSG00000267676 TMEM234 ENSG00000232022 LOC391711 LRRC37A3 ENSG00000261437
AC078850.2 AGTRAP STRADB PER3 STAU1 ADD2 UBE2V1 SMIM1 ASXL2 DNAJA2-DT FAM47E NANP AC116036.2 MSL2 ENSG00000258813 DNER TMEM243 TOP2A ZNF417 ARGFX ENSG00000273015 PARP16 ADIPOQ CARHSP1-DT THAP4
DYNC2H1 SC5D BX284668.6 FTSJ3 SYNGR2 LOC105373346 SLAMF8 SCN3B RPL7AP47 AC099786.3 SERPING1 LINC02076 FARS2 COASY FGF7 BICDL2 MIA2-AS1 CD74 BICD2 ENSG00000265356 ZNF174 AC012409.1 MACC1-OT1 LDHD ENSG00000183514
ENSG00000253330 KCNS1 CCDC149 PIGZ PLBD1-AS1 DUSP18 TRAPPC2B TPD52L2 MAPRE3 HEATR1 PPA2 MIX23 TEAD4 KLF11 TRPM4 FOXK2 C2CD4C FHDC1 ZNF524 SLC2A11 SHC2 CKAP5 LOC105373888 AC107081.2 ZNF292
PENK ATP5PF FABP5P3 SMC1A CAVIN1 PCGF5 AC022509.3 CEP164 MED12L FNDC11 PFDN1 ANAPC10 PPP1R3D AC019209.1 PTPN2 GDI2 ITPRID2 PKNOX1 DNAJC4 IL15 ENSG00000251244 ZNF547 CLCN4 MAP2K5-DT SKOR2
LAMC3 TRIM44 KDR ENSG00000258739 TMEM200B ENSG00000238262 ENSG00000235628 RIMKLB DENND4B KDM3B GNG11 H2AC17 DNAAF3 WNT3 RPS6P8 ALOX15 AL450267.1 SEPTIN7-DT MCPH1-DT SRFBP1 LRRC58 KRT222 AL592295.4 ZC3H6 ENSG00000269519
HYDIN RAB39A PBLD PARP2 CDCA3 KIAA1586 NELFA TNFSF12-TNFSF13 ENSG00000231276 GREM2 FAM227A KNG1 TAS2R8 MRPL35 AP002893.1 CCNJ RECK SOCS7 ENSG00000248128 SGPP1 AL390195.1 BRIX1 HNRNPA1 TMBIM6 RBIS
NGRN PTPRF CCNO-DT NTPCR VCPIP1 PLS3 PHTF1 PARP15 ZNF804B AC010745.2 GRIN2A CYSTM1 LOC124909376 SULT6B1 MUCL1 SLC16A12 ENSG00000277357 RABEP1 XAB2 NFU1 ENSG00000255027 ENSG00000184220 CADM3 CCDC138 EGFLAM-AS1
KRTAP5-AS1 COX15 AHCYL1 CEP128 SLC2A1-DT ENSG00000235043 ZBTB12 SLC35B3 SH3BGRL2 FBXO25 MIR4482 C22orf39 POLA2 TWNK R3HDM2 ZFP69B NINJ2-AS1 CEBPZOS ENSG00000213888 RNF157-AS1 NFE2 NEU4 RNF114 SYT14 CUTC
ZBTB26 EMX2OS ADA ZNF511-PRAP1 CCDC9 ZBED5 ENSG00000258465 SMIM13 ZNF813 SENP5 CTSK IQANK1 NLGN4X ST13 DNAAF5 RPL22L1 PARP10 FADS1 CAMK2D LOC105370103 MAPK14 ENSG00000224157 ENSG00000229931 SNX31 MST1
GLYATL1 ENSG00000258815 TRAM1L1 ENSG00000260420 CA14 LTV1 ENSG00000280414 LINC01336 SNHG29 AL161782.1 ENSG00000274934 KIF11 ADAMTS6 TNFSF13 MSX2 PDK3 IFNLR1 ERI2 ADH6 ZNF704 NCBP3 ENSG00000240097 FXYD6 GABPB1 AL390816.2
ENSG00000251066 UGDH TMEM67 H2BC6 RAB27A AL355297.3 ARX AC010551.1 MBP SEMA6A RPS2P29 ANKHD1 C2orf92 PHF8 ENSG00000254489 FGD6 ENSG00000225975 HEBP1 EPB41L5 FLRT3 LOC100131496 ENDOV SNRNP48 SLC12A5-AS1 ALG13
ZFP37 NOS3 LINC02947 RASGRP2 MYO18A UQCRC1 ARSD ENSG00000279474 RBBP5 ERLIN2 FAM174B AL391095.1 LYPD6 AC114546.2 MRPL1 ENSG00000224897 LIN7C NPHP3 RIPOR3 AC034102.6 KMT2E LINC02912 CIBAR1-DT CITED2 C19orf48P
NOVA1 RPP38 PKD1L2 PEX12 AC093523.1 LINC01504 ALKBH7 L3MBTL1 PIANP ZNF83 ENSG00000275359 CDC37L1-DT EPRS1 TAX1BP3 HELZ MIR124-1HG MYH9 ANTXR2 BLOC1S5-TXNDC5 TRAPPC9 DIABLO MAP1B CDK18 FDXACB1 DYRK3-AS1
CREB3L4 PRKG2 GGH ENSG00000249085 ENSG00000100101 ENSG00000230695 ZNF440 TACC2 ENSG00000225216 MTDH STAC3 LINC00642 ENSG00000279901 PARP11 DHRS7 ENSG00000249116 HVCN1 LOC124900209 AKAP17A AC135050.5 CFAP119 TBC1D24 ATRN TRIP13 VAT1
PSMD7 COMTD1 SRP72 KAT6B LMAN2 TCEAL1 ENSG00000254554 FGF14-IT1 MIR301B IFT74-AS1 RPL23P8 NTN4 CCDC178 LRP10 CHKB CCAR2 ACHE AC011700.1 SEPTIN7 LEF1-AS1 ENSG00000231933 HECW2 CLASRP PTCH1 CPEB4
IER3IP1 DLD LIG4 USP41P RNF4 MRPL4 CRK TMEM219 C2CD2 ZNF814 METTL18 KIF20B SSU72-AS1 AC084262.1 PPP1R12A PRICKLE3 ZCCHC7 SLC17A6-DT KLHL3 ZNF391 SLC35C1 ALPK2 ZDHHC4 SHROOM1 AL034428.1
ANKRD42 BTK ENSG00000178636 PHAF1 IREB2 TMEM141 SLC2A5 YWHAZ AK9 GK MAST4 ATRAID SLC27A4 ATXN7L3 AC098828.2 LMNB1 DIS3L ENSG00000249423 DNAL1 GREB1L RAD51-AS1 MIR4512 UBE2Q2P1 SLC2A13 ENTREP1
SQSTM1 AP003501.1 TCAP SIX6 FUBP1 ENSG00000246095 PUF60 ENSG00000249378 ENSG00000254453 ALG11 B4GALT6 COPS7A MYCBP2 UBAC2 ENSG00000271853 RPAP2 SLC1A6 ENSG00000256566 NPLOC4 KIRREL1 ENSG00000228709 CDON AJUBA SRRM4 ENSG00000279334
H4C3 CCDC134 GRB14 RNF32 ENSG00000223458 ELAVL4 DPP3 BAALC MTR MIR7973-1 LGALS8-AS1 FGFR4 ACIN1 CCDC25 LZTR1 ENSG00000229590 AC087276.3 ENSG00000278982 DRD2 AC092295.1 GLT8D2 ATXN2-AS XPO4 LOC100422399 SUGP1
AC009119.2 POLR1A ENSG00000259300 PSMF1 ADORA1 BMP5 ZNF559-ZNF177 CPT1C BASP1 SHCBP1 GRPEL2 SNTN AL138831.2 WRN TSPAN18 PMS2 ZNF416 NYNRIN TUBB8P1 ESYT2 ENSG00000250644 CLIC4 PIH1D1 ZNF623 AAR2
GCNT1 ZNF793 OXCT1 ADISSP TPT1 EPB41L2 LDB1 ZDHHC3 TRIM23 UBE2W TLN2-AS2 MRPL49 DDX50 AL158211.4 RN7SL832P ENSG00000256902 BIRC3 SPRY1 ARNT SNORD45C AASS LEMD1 AC124290.2 KBTBD4 C21orf91
GALNT5 GALNT10 IRAK3 IFT88 KICS2 MAPK6 TBXT CASP7 ENSG00000267110 OR51I2 ENSG00000223473 SMAD3 MT1G TNFRSF10A CRIPTO PRICKLE2-DT PDGFRL SHQ1 TMED2 BARHL1 AC008415.1 CHRNB4 ENSG00000271849 PHLDA1 ENSG00000236816
AC119427.1 P4HA2 KIAA0513 ZBTB25 RUNDC1 LINC00506 RPS5 PCYOX1 MIR3124 METTL9 HACL2 ENSG00000266270 ENSG00000267220 LINC00648 FBXO46 PSMC1 KRT7 CAGE1 SPINDOC NSD1 ZNF142 MMP25 SLC25A35 BDP1 ENSG00000260778
CERS4 TRIM24 BTBD9 MGMT CTTN FAM117A ENSG00000261804 ZFP36L1 STAT3 MTUS2 NCBP1 ENSG00000224086 MAHAC PARL HMOX2 AC073288.2 CATSPERQ UBTD2 CCDC92B DDX59 FMN1 ZNF419 RAC3 PHF12 PMS2P3
CLDN1 GCLM AC019197.1 ENSG00000242527 IQCE C1orf74 KCNJ11 ENSG00000278630 CHRM2 ENSG00000255326 AC090952.2 USP38-DT AGPAT4 ENSG00000267858 RNVU1-19 ENSG00000258999 FAF2 AC078909.2 ADO TRAM2 ENSG00000255292 SEMA4A RAG1 ATP8B1 ARFRP1
GABRP MT-TH ROGDI MDN1 C12orf43 LOC107984010 XYLB ENSG00000254283 TTC21A LYPLA1 TOB2 NCAPD3 PSAT1 LTF PAK4 ZNF385C RAET1L AHRR SNAP47 LYSMD2 CEP78 CADM1 EEIG2 SETD9 CTIF
ENSG00000234678 AP000355.1 COX18 ROR1 SLC35A1 CEP95 SOCS3 BIRC7 MIR548F1 RN7SKP64 AC009396.2 USP53 EPHA3 BANF1 PICK1 ENSG00000257954 GPLD1 GARIN1B EHD2 ST6GALNAC2 RPL34P27 MAP2K4P1 SNHG10 ZNF718 CRIPTO3
AC100832.2 RNU1-8P NXT1 ATP13A3 PTGR3 SLC2A8 RFX4 FZD4 TOX SUCLA2-AS1 RAD17 FAM133GP ENSG00000282682 ENSG00000228782 ZNF321P ERP44 SLC12A2-DT HOOK1 RNU12 ENSG00000237528 AL160313.1 NUP58 SRY CYBRD1 GPR20
AC254629.1 PIK3CD-AS2 NOS1AP LRFN4 MIA2 TNFRSF11B UBE2D1 ZBTB41 WT1 BZW1-AS1 PPP2R1A OTUD5 TOB1 RPUSD4 KCTD13 ENSG00000182057 NEAT1 ENSG00000216676 ENSG00000223951 AC064807.3 ENSG00000244619 ENSG00000272273 KIF2C RMI1 MIB1
AC004494.1 ZFPM2 NDOR1 LPAR2 ENSG00000256030 PROCA1 DR1 NAXD AL157888.1 PTPN21 PACS1 HRH3 PHF23 XPO1 PIN1 MRPL19 ZFYVE27 UNC79 DNAJC6 KIF14 MRPS30 CDKN2A DHDH RNASE9 ARF1
MIR3621 MIR4258 LUC7L3 CARNS1 FH GRM3 HACE1 TRAPPC11 RPL23AP34 BRINP3-DT NR1D1 SERPINB8 C1QTNF2 MUS81 STAG3 BLOC1S2 COIL ENSG00000279035 ZNF778-DT ATG2B PSMC5 TUBB6 SLFN5 FAM156A ZCCHC14
TANK MAU2 RBM4 BRMS1 SERPINH1 ENSG00000272525 AEN MATN2 SARNP SFT2D3 KCNC2 BMP4 HOXB5 ITSN2 ENSG00000280186 MGAM CARD8 AC011352.1 LINC01788 RC3H2 RIBC1 RTTN ANKRD11 ACTN1 ZSCAN5A-AS1
MIR3178 AP1S1 AL445490.1 TSEN2 DNMT3A ARAP2-AS1 MATR3 AC004803.1 OSCP1 RPL32P26 RAD50 MIR210HG PPP1R36 ELMOD2 ENSG00000279015 STX8 EIF4G1 TBXAS1 EPC1-AS1 INPP5F TSKU-AS1 NAA50P2 LHFPL2 AC073957.1 ITFG1
KLHL35 ABITRAM NSMCE4A FAAP24 AL357078.1 USHBP1 ZNF571 MTRR ANO10 CCNB1 COPS6 ENSG00000255330 HEXA-AS1 COPS4 PRTFDC1 LINC01606 MLST8 CCT5 ZNF224 ANTXR1 CDNF ENSG00000258752 PACSIN1 CNPPD1 VPS13A
BCL7A ENSG00000262990 PIGC APOL2 RNFT1 ENSG00000239828 TTC9-DT AC026770.1 MRPS33 CACNB2 AC064802.1 ING4 LINC01203 CD70 MYO1E DTL PCSK2 SRSF5 GGACT TRIM59 TMPRSS11F ARHGAP5 MTHFD2 ZNF653 LRRC23
TBKBP1 AC084346.1 NDUFS8 PFDN4 LOC124900217 DDR1 ENSG00000270024 SLC25A10 ARSI TMEM209 RECQL CDC20-DT WDR45B LIAS PMF1-BGLAP RNU2-34P PITX1-AS1 C8orf34-AS1 PCOTH HES5 SNX9 H2BC10 PIGM TTLL5 GPATCH4
APCDD1 LOC124900291 H2AZ1 ENSG00000264187 PRPF38B NFIB-AS1 AL049794.2 MAGOH ZBTB9 CANT1 LRATD2 ZNF337-AS1 FAM216A CTB-30L5.1 ATXN3 GLE1 ANGEL2 SNRNP200 ASH2L ECT2 OTX1 LIG3 BLCAP TOGARAM1 MSI1
ENSG00000246982 GRWD1 EDIL3-DT MED22 BCRP2 ST7-AS1 TIMM44 ATP5F1B PMP22 RNY1P11 PCLAF VEZT MYO10 MAP3K12 ZFYVE16 SKOR1-AS1 GLMP CPB2-AS1 POLR2D POP5 PDGFRA PHPT1 ATG5 NMD3 ENSG00000258957
PHKG2 ST6GAL1 RPL36AL ENSG00000257953 ENSG00000247324 FNTB CREBL2 ENSG00000217643 MARS1 LPGAT1 TXNRD2 STARD6 AFF1 UBR2 AP000350.6 XKR9 MADD ARL4C ENSG00000230084 NECAP2 DAPK3 ENSG00000234961 EML6 FBP1 SH3GL1
ENSG00000250222 TMEM248 ENSG00000224043 PDGFD AC037486.1 CUL2 LIMK2 MTCO1P3 NUAK2 MIR7153 MYBL1 ZNF497 AKR1D1 DCN ZMYND8 SP1 PMPCA DNPH1 LOC122526780 AL122008.1 ENSG00000235354 TMEM126B TTC32 ARL14EP TMEM191A
ENSG00000236107 MIR4513 ENSG00000232044 RFX6 ENSG00000237054 EGILA SF3A3 H2BC14 ERMN AL161785.3 DYRK2 LOC101927344 POU2F1 SCN2B TXNIP ENSG00000279523 PCGF2 FA2H SMAD5 SNORD25 ARMCX1 UCHL1-DT SMS GPATCH2L ALKBH5
LOC101928965 RPL21P103 ING5 ENSG00000228043 DPEP1 ENSG00000267506 ATP2C2 RNF216 USP34 WFS1 SLC17A7 WDR83OS TMOD1 ENSG00000266149 C1orf167 MXD3 PARD3B FUT7 LOC101927825 GPR39 AHSA1 LINC01126 NPR1 NDFIP2 CCDC93
ENSG00000230385 SFT2D2 NIT2 DNTTIP1 SRARP SPIN3 MRPS30-DT HSPD1 RN7SKP92 C1RL-AS1 AP000432.1 MED10 LINC02506 ENSG00000228056 ENSG00000226944 ZC3H4 ABAT LINC02104 FAM227B TMEM250 CXCL6 ENSG00000240535 DYRK4 ENSG00000237166 MRPL51
RAB11A GTF2H1 ATF6-DT CCDC47 RNF168 SLC3A2 MIR1538 MIR4664 PROSER3 SKAP2 RRM2B KBTBD7 PCDHGB6 ASB6 MMACHC ENSG00000257319 LENG8-AS1 ATP6V1H LRRC61 ENSG00000274430 CDC42BPB AL512604.3 FBXL14 METTL8 GPA33
RNF111 CROCC ENSG00000224295 COL1A2 TGFBI LINC01260 BBS5 SPPL2A GMCL2 PDXP-DT HIF1AN AC010654.1 LINC01726 PCP4 FYCO1 DACH1 VPS54 ENSG00000230438 AC087521.3 OSTF1 MINDY2 SVIL MAPRE2 DECR1 KCNMB2
PYGB NCKIPSD TNIK MFGE8 GPR101 SLC13A3 ENSG00000268186 AC011363.1 ABRAXAS1 CBX5 ENSG00000228265 MIR4521 PGF AC026785.3 DNAI3 DTHD1 LIN37 PASK ENSG00000233396 RNA5SP202 ARHGAP28 AIRIM TMEM150A SEPTIN8 ZFP42
CENPH STK3 FLNC-AS1 LINC00554 HBP1 ZSCAN5A AC010761.5 SYTL1 BMAL2 SRSF9 SPIN1 SMYD4 ARHGEF4-AS1 EBLN3P CDC5L AL355102.3 KDM4B PLCB2 MED14 NDC80 THAP9 NDUFV3 VASH1 TRMT5 LRRC8C-DT
ZNF740 RPS15AP30 LASP1 SNORA57 CTAGE7P H2AC20 AL133551.1 LYRM4 KXD1 KIF1C ADCK1 BDH2 ZNF527 PPP1R21 USP47 CDC40 CSGALNACT1-AS1 ZNF14 SNTG1 ZNF160 AL591030.1 IGFLR1 TPMT NLRP12 MXD1
GNAI3 ENSG00000275693 ARC WNT7A HS3ST1 PEX13 NUDT3 SEMA5B SMYD3-AS1 ENSG00000255104 CFAP43 LOC105369147 VAV2 RASSF1-AS1 CHORDC1 GLB1L3 MIDEAS NUP160 EPHA7 AC108134.2 USP40 ENSG00000227257 ST8SIA5 IDE ENSG00000248846
BCL9L CCL2 TTLL6 FAM167A MDGA1 AL445237.1 ENSG00000272192 CTSH MIR7853 ERO1B ELOVL2-AS1 STXBP4 POLR1G CYP4A11 PCSK1 NEK7 CHPT1 BHLHE40 TSKU ENSG00000258048 RNU6-1276P ZNF821 HIVEP2 CAPN13 ECD
KLHL20 KIF13B ZNF578 ABCA15P NAA15 NKX2-8 UFSP2 PCDHGC3 ENSG00000227195 TNFRSF10B SCAF4 PACS2 ERN2 RNF167 RNU4-75P ENSG00000228737 CLBA1 NAT10 ATE1 AP001922.3 LAMP3 MT-CO3 NPY RBBP4 ANKRD31
SNHG33 TYW1 TMEM170A DRC2 FXYD3 GSDMD FBXL18 ENSG00000250900 PPP1R1C RNA5SP114 ARHGEF9 AC034223.1 MARCHF3 SNU13 ENSG00000255139 ZNF271P AC016831.1 IGFBP6 NFXL1 GMEB1 WWP2 SACK1F EIF4G3 ZNF791 RNU4ATAC18P
HRH2 FARP1 ENSG00000255254 ANO8 HUNK ENSG00000238290 ZNF227 FLRT2 ANKUB1 TRIP6 NMUR1 SLC8A1 NKAP ENSG00000241318 ENSG00000224078 RPL31P26 ORC2 ENSG00000230641 STX4 IFT57 MSRB2 SLC25A19 SCAMP5 SMIM24 ENSG00000229906
TP53TG5 MTMR9 COL8A1 COL6A2 AC026691.1 ENSG00000257303 ITIH5 CDCA7 ZNF335 SASH1 TPM1 E2F8 PPFIA1 YPEL3 PLK1 TDRD7 WDR86 SMIM5 MIR596 AC007099.2 HOXA13 ZNF276 H1-5 FANCI ENSG00000235084
PKP4 MYOCD ZNF26 HMGN4 MIR615 UBE2R2 HYAL3 SIK3 BAZ1A-AS1 PROM2 CHSY1 PEX11G ENSG00000181705 ADCY6-DT PIGT KDM5A RGS2 IL22RA2 HUWE1 GTF3C5 ELOF1 IGF2BP2-AS1 COX6B1P6 AIFM3 MYZAP
ENPP1 CD99P1 STRADA SLA ZNF202 RAB3IP-DT DPP6 CCDC169 AL049555.1 RAB11FIP1 RPS6KA2 AC022973.4 ZFYVE1 MORN5 TP53I13 STK4 ENSG00000275725 ENSG00000253125 TMEM18 CCDC167 ARAF FOXG1 ARMH3 PSMC6 HAPSTR1
SLCO1A2 AC076968.1 ZNF23 MATCAP2 HERC3 HAS3 ENSG00000275646 CX3CL1 KIF5B FCF1 LINC01609 IL11RA ENSG00000280364 SLC25A38 SAAL1 MIR6718 CCR7 PPP1CC CMTM8 MAFA METTL15 ADK TRPC7 POLR2C GFOD1
NEMP2-DT GSX1 KANSL1L ZNF574 BCAN-AS2 ENSG00000255226 CISH HDAC9 RO60 AC112220.2 ENSG00000188365 AP003119.3 STAU2 ENSG00000249743 HSBP1 ZNF816 ENSG00000279422 ALKBH6 XPO6 IKZF1 CMTR1 FOSL1 TCF7L1 POPDC1 NAPG
IMPACT KDSR-DT MRPL37 C9orf72 RAD23B ENSG00000186448 TUBB2A SLC38A2 TSNARE1 HACD4 EVA1C POC1B-GALNT4 LONP1 SHTN1 ITGB1-DT DPH5 ZNF221 AC027449.1 AF129408.1 ENSG00000240002 ATP23 AC108142.1 SIRPG-AS1 S100Z LETMD1
ENSG00000212127 AC009292.2 PAH POLH AC100791.2 VPS41 WRAP53 ZNF263 INTS6L-AS1 MIR5684 PRMT5-DT CHCT1 RBM18 FASTKD2 ENSG00000250341 CAB39L UPRT LOC127814295 CT66 PIK3R4 AC017116.1 KIF21A ENSG00000254692 ENSG00000274836 ENSG00000277542
ENSG00000233098 MARK1 GFOD3P ENSG00000106540 RPL21P112 LOC105374428 ENSG00000258311 THOC5 TARBP2 SGSM1 MFSD8 WDR62 JSRP1 CIRBP ENOPH1 ENSG00000274330 CDK2AP1 LINC02032 ZNF823 SCMH1-DT TTC5 WDR82 CRKL NFKBIL1 CCDC32
AJAP1 ADNP2 LINC00629 JAK2 GPX7 MUL1 AMACR TXN2 ZNF621 ENSG00000214283 ARRB1 TMUB1 PIGF DCUN1D2 HARS2 ENSG00000268790 AC009961.1 TUBB4A MIR4757 TMEM144 TOR1AIP2 AC008269.1 SIGMAR1 MDH1 TMEM203
PKDCC SNAP29 SHLD2 BTBD1 GNAS-AS1 DIAPH1 RABIF SENP2 NSG2 GCLC RHOA ENSG00000249352 USP48 SPATA33 INSYN2B EFNA4 DNAJC28 NIPAL2 RILPL1 STK16 ENSG00000232057 TMEM14C DBX1 SELENOP GPRASP3
ENSG00000249149 DDIT4L ENSG00000228663 SPOCD1 TRD-AS1 ACOT2 TACC1 PIK3C2B ENSG00000281010 ZNF320 ENSG00000111780 CDH18 FNDC3B RNF2 SLC39A8 TARS1 CENPN NFIA NELFCD FAM3C C7orf33 ACTB APBA2 ENSG00000234175 ZNF140
ABCA11P ENSG00000261423 PRIMA1 RPL7P37 LINC00838 PPP1R37 CDC16 RAP1GAP2 ENSG00000249673 RABAC1 BSPRY RAB11B ENSG00000239445 G3BP2 H2AC7 NATD1 SANBR WDR26 AC109597.2 CALCR AC134349.1 SYT17 ATG101 RPS17 DOCK2
NUCLEOLIN CRX LINC01730 FBXL20 PAPSS1 CYSRT1 SLC18A3 AL451085.1 ENSG00000253111 ASB16-AS1 MIR4708 HAL PXDNL ATP8B5P SRCAP RPL8 TMA7 RAB17 EXOC5 SPACA6 ENSG00000249421 MAP3K4 KATNIP ZNF561 ENSG00000253924
ENSG00000279036 CCDC69 ENSG00000224854 LINC03021 FAM229B SV2C ANKK1 RBAK-RBAKDN IDI1 HPS5 SIRT2 GPX8 NDUFA13 VIM AL117336.1 PHRF1 FDPS H4C9 CYP46A1 ICA1L ATP6V0A4 TCF3 TVP23C CACFD1 LINC01431
VTI1B INIP HOMER1 AC010729.2 DLGAP4 AGRN EDC4 CNKSR3 ELOVL4 DDX59-AS1 NACC1 KDM7A RNU11 PPT1 RXYLT1 CYB5B ENSG00000239539 PRRC2B EOLA2 RNU6-438P GLIS3 SUGT1P3 SEC22C MAPRE1 DCPH1
ENSG00000214796 POLN SLC26A8 FBN3 BOLA1 IRF9 ATP5MK MRPS2 SLC25A21-AS1 AC017053.1 JMJD1C-AS1 BRME1 RNF6 TMEM147 TRMT1L U2SURP ENSG00000266824 FBXO42 ENSG00000257658 PID1 ENSG00000283485 RAD18 ZNF267 GRB2 OXSR1
ENSG00000233491 HS3ST4 MIF IL11 AC080013.5 SNCA NPM1 SEC24A RSPH1-DT GATAD2A AL117378.1 AL109811.4 HDAC11 ALG1 ENSG00000283549 USP49 MIR148A CLK1 CDIN1 SLC25A4 AP001363.2 COX4I1 AC005840.2 VPS4B DCXR
MT1M AC008622.2 KAZALD1-DT TMEM50B GPCPD1 BORCS5 SNRPN VPS4A NIPAL4 KPNA6 CECR2 PET100 ZCWPW2 NDUFA3P2 HSPE1 USF3 UBQLN1 ENSG00000230690 SH3GL2 SNX19 ENSG00000253819 RNU6-304P RNF227 DGAT1 METTL25B
FLJ30679 RN7SL556P ATP7B LINC02873 ENSG00000237021 SWI5 JAK1 RGS19 NDE1 FBXL13 GPNMB ENSG00000240050 CCPG1 ENSG00000237557 AC068134.2 CDK17 SIX4 PCIF1 RTBDN-AS1 PSD2-AS1 PNPO BNIP3P14 C17orf67 SLC25A27 DISC1
TGDS VRTN UGT2B28 NEUROG1 SHPRH DGKH PGBD4 LINC02024 PAK2 AC087623.2 C6orf141 AFF3 ZEB2-AS1 AL137856.1 EXPH5 AC007663.3 SAMSN1 GSPT2 MDGA2 MMUT SPAG9 AL035701.1 ENSG00000255823 AC009088.3 OVCA2
IFT80 ERICH6B SLC16A11 ENSG00000232046 ENSG00000279296 SORBS2 ENSG00000255403 ENSG00000237879 H3P41 CETN3 ENSG00000249735 TRPT1 GFPT2 PDE3A FAM217B ENSG00000234688 CPNE1 ENSG00000269118 POFUT2 LINC00261 GLOD4 PEX10 AL021878.2 PNKD SF3B2
AC093620.1 FGD3 MAP1LC3C ORMDL1 ITGB3BP DPM1 ZNF207 CD55 DCAF15 PTPN12 ENSG00000205794 RTN4IP1 PITPNM1 AC018653.1 OSTM1 DIMT1 KMT2A ENSG00000259474 MIR3912 SERINC3 HORMAD2-AS1 ACTA2 PLCD3 SKIC3 CTDSP1
SMAD4 SLC12A8 ARHGEF17-AS1 ZMIZ2 CCDC71L RIOK2 ENSG00000280046 VCP ENSG00000257228 SIX5 PIKFYVE CRBN SAPCD2 ENSG00000227803 DNAAF4 ENSG00000234076 LOC730098 NTRK1 ZFAND6 TOMM20L DNAJB12 COL4A2 TSNAX-DISC1 FRMD3 TM9SF4
STUB1-DT ATP9B TIGIT TCF12 PMAIP1 COL22A1 LOC107986375 CCDC184 CCDC127 TMEM26 TAF1C LINC00896 INTS12 AC004080.1 PSMD8 RPL37P13 RPL7A C19orf85 CREG1 ENSG00000267383 RAB2A ENSG00000229970 GMNC DCAF5 AC009570.1
GPHN PAPOLA MRFAP1L1 BAZ2B-AS1 PPP2CB ENSG00000158747 EYA3 LMBR1 B3GNT4 CRYBA1 ZNF433 UBE3A SLC7A1 ENSG00000215734 TAF10 RPS13 CIB2 VLDLR ZNF132 MRPL11 MRTFB AC110769.2 LOC124901582 ENSG00000231529 SPTY2D1
SLC26A9 SFTA1P DAAM2 NIPSNAP1 COL4A5 NDUFB9 MORN2 HAS2 SCAI TUBB3 PTRH2 KCNA3 AL360268.2 NAB1 ENSG00000269019 TUBB2B TRBV12-2 LOC107987282 AC005759.1 CDX2 MFN2 ENSG00000257169 AL390066.1 AC012081.1 ZNF503
